Organism: Homo sapiens
Source: ChEA3 tissue library, innate immunity
Content: genes co-expressed with the factor in samples of this tissue

Co-expressed genes (299):
RPL17P19, KRT3, ACP3, RBPMS2, DLX3, CLCA4, GABRA4, TIPE3, RP11-767C4.1, CPNE6, RP11-967K21.2, TPD52L3, VIT, RFLNB, PCDH1, CRABP2, WFDC10A, MLXIPL, OR10C1, RP11-158I9.1, AC139712.2, AP006288.1, OR4C16, NUDT4, PAICSP7,
GU182351.11, VENTXP2, RP11-219H23.2, CSH2, MTND4P31, SLC30A3, RAB28P2, RP4-663N10.2, VSTM2L, MAP7, GJA8, RP11-689E3.2, KIF2B, RP5-965K10.3, XKRX, RP11-269M20.2, SMR3B, TAFA3, CAPN11, GJB6, RP3-388M5.8, ANKS6, RP11-350E12.4, SLC16A14P1, NATP,
RP11-79J24.1, OR10P1, SPACA1, RP11-60C6.3, TIE1, KRT1, LHX3, TRIM60P19, ATP2B3, SELENON, MYH14, OR5AS1, AP002530.2, MTCO2P1, OR2V2, MTCO3P20, DNAJC5G, RP11-622O11.5, GALNT12, RP13-225O21.5, RPEP2, E2F6P2, FABP7P2, KRTAP10-6, MED28P8,
RP11-56P9.10, RP5-937E21.1, KRT78, IGKV2-14, VN1R5, SPATA31A6, OR2Q1P, TMPRSS11D, CYP2A7, ELOCP24, LY6L, BECN1P2, DOCK5, OR8H3, COL11A2, FBXO32, SLC25A3P1, OR8B9P, AC007115.3, OR7K1P, CTB-23I7.1, TRIM54, KLHL2P1, RP11-114H7.2, STAC2,
NXNP1, RPL7L1P8, RP11-215A19.2, CBLIF, APOC4-APOC2, LONRF2, WDR95P, RP11-1081L13.3, CKMT1B, RP11-345F18.1, PRSS38, RP11-205A8.3, FCRLB, PRAM1, KRT8P7, KLF18, AC109344.1, PRAMEF13, KCNH4, MPL, STK38L, TBKBP1, RAC1P6, DSTNP5, PLS1,
CCDC182, SLC51B, OR8U3, RP5-1121H13.1, UBE2V1P12, RP11-90K18.1, OR7E47P, IGHVII-78-1, ANKRD13B, GFOD1, OVOL1, LRRC28, XTBD1P1, CICP22, FANCE, CRHR2, DNAJC19P8, GNRHR2P1, FAM231C, SUMO2P13, OR7E109P, PRM2, PTP4A3, SYP, VN1R71P,
KRT77, RAP1GAP, RABEPKP1, RP11-548K12.5, TMPRSS11CP, SECISBP2L, RP11-322L17.1, TEKTL1, AC003958.1, KRT41P, CLCA3P, RP11-715F3.1, OR7E33P, TRIM77, TBC1D28, CRIPTOP4, DUXAP9, CEACAMP2, SLCO4C1, OTUD7B, GTF3C1, C20orf173, ALOX5AP, RP11-358D17.1, PRAME,
OR1K1, AQP7P1, CTD-2008P7.6, ANKRD66, RP11-54D18.4, RBM22P1, RP1-317E23.6, CARMIL3, PRR21, SERTAD2, AC024162.2, OR4C1P, CASS4, ARAP3, ARHGEF40, KNOP1P5, ST6GALNAC6, RDH10, MOGAT2, GOLGA2P2Y, FAM90A12, AC104058.1, HMGB3P2, ANKRD36B, OR2D3,
USP2, ZFHX2, CYCSP41, CCDC88C, POLR2J3, FAM47A, TNFSF14, ZNF804A, RAC2, KRT76, EP400, DCSTAMP, OR10Q1, RP11-807E13.2, MTATP6P1, SLC12A6, RP11-68D16.2, TNFRSF21, MGST1, ZBTB7C, IGSF10, ARHGAP42P1, C2orf92, RP11-33O4.2, KCNIP2,
POM121L10P, CMC1, OR7E94P, ABCB9, RTL3, RP11-112J1.3, PER2, TGFB1, SRRM1P2, TSPAN17, RP11-216M21.9, AC019185.2, NDUFA1, CREB3L2, SPATA31C2, SSC5D, SSX9P, TBL2, RP11-255B23.1, AC006427.2, TSC22D1, AC005014.5, RP11-506B6.5, EZHIP, SLAMF6,
AHCYL1, RIT2, PLEKHF1, C22orf42, SLC25A39P1, RP13-157F18.2, FLRT2, HPD, DUSP7, EGR2, PIK3C3, CDSN, LDLRAP1, CD226, CDKN2A, ADCY4, CHCT1, CKS1BP3, WNK1, VPS53, RPL26P3, PPP1R13B, FOXO6, ASS1P7, MT-CYB,
SLC22A20P, MFSD6, PTH2R, RP11-267N12.2, SLC29A1, EPHA10, LL0XNC01-131B10.2, ITGA7, DPP3P2, FAM157A, CHD9, RALGAPA2, BEAN1, S100A1, PRKCA, BPI, CALCOCO1, RP11-560B16.5, ITGA6, LHX4, RP11-550A18.1, SP1, SCUBE1, TRIM66

Transcription factor: HMX3 (H6 family homeobox 3)
